microRNA set: GO0005179 hormone activity
Species: Mus musculus
Database: miEAA, miRWalk GO mature

microRNAs (18):
mmu-miR-101b-3p, mmu-miR-122-5p, mmu-miR-125b-5p, mmu-miR-15a-5p, mmu-miR-190a-5p, mmu-miR-19b-3p, mmu-miR-1a-3p, mmu-miR-24-3p, mmu-miR-26a-5p, mmu-miR-301b-3p, mmu-miR-30a-5p, mmu-miR-324-3p, mmu-miR-362-5p, mmu-miR-425-5p, mmu-miR-503-5p, mmu-miR-541-5p, mmu-miR-7b-5p, mmu-miR-9-5p
